GO term: mismatched DNA binding
Species: Sus scrofa
Database: Gene Ontology annotations
Description: Binding to a double-stranded DNA region containing one or more mismatches.
Identifier: GO:0030983
Synonyms: mispair binding; mispaired DNA binding
Parent terms: is a double-stranded DNA binding
Child terms with annotated genes: DNA insertion or deletion binding (4); guanine/thymine mispair binding (2); adenine/guanine mispair binding (1)
Aspect: molecular function
Evidence codes: IBA biological aspect of ancestor; IEA electronic annotation

Genes annotated directly (4):
- APTX (aprataxin): enables, IBA
- MSH2 (mutS homolog 2): contributes to, IEA | enables, IEA
- MSH3 (mutS homolog 3): contributes to, IEA | enables, IEA
- MSH6 (mutS homolog 6): contributes to, IEA | enables, IEA

Genes annotated directly: enables, IEA (7):
MSH5, PMS2, MLH1, MLH3, TDG, PMS1, MSH4

Further genes annotated to more specific terms (1):
- MUTYH (mutY DNA glycosylase)
